Gene list: Growth Factor Receptor Binding (GO:0070851)
Species: Homo sapiens
Database: Enrichr library GO Molecular Function 2026
Set type: genes annotated to a Gene Ontology molecular function
Resource: http://www.geneontology.org/

Genes (104):
- IL6ST (interleukin 6 cytokine family signal transducer)
- FGF22 (fibroblast growth factor 22)
- ITGB3 (integrin subunit beta 3)
- IL7 (interleukin 7)
- VEGFA (vascular endothelial growth factor A)
- PYCARD (PYD and CARD domain containing)
- PSEN1 (presenilin 1)
- IL23R (interleukin 23 receptor)
- ARF4 (ARF GTPase 4)
- EGF (epidermal growth factor)
- SHC1 (SHC adaptor protein 1)
- GRB2 (growth factor receptor bound protein 2)
- CSF3 (colony stimulating factor 3)
- CBLC (Cbl proto-oncogene C)
- TRIP6 (thyroid hormone receptor interactor 6)
- AGR2 (anterior gradient 2, protein disulphide isomerase family member)
- ADAM17 (ADAM metallopeptidase domain 17)
- BTC (betacellulin)
- SNX1 (sorting nexin 1)
- SLA (Src like adaptor)
- ERBB4 (erb-b2 receptor tyrosine kinase 4)
- FYN (FYN proto-oncogene, Src family tyrosine kinase)
- ATXN2 (ataxin 2)
- CCDC88A (coiled-coil and HOOK domain protein 88A)
- KLB (klotho beta)
- HIP1 (huntingtin interacting protein 1)
- PDGFC (platelet derived growth factor C)
- CD300LF (CD300 molecule like family member f)
- EREG (epiregulin)
- FGF12 (fibroblast growth factor 12)
- PDGFB (platelet derived growth factor subunit B)
- CNTF (ciliary neurotrophic factor)
- IL12RB1 (interleukin 12 receptor subunit beta 1)
- IL9 (interleukin 9)
- SACK1B (scaffolding CK1 anchoring protein B)
- IL6R (interleukin 6 receptor)
- PIBF1 (progesterone immunomodulatory binding factor 1)
- GLMN (glomulin)
- SNX2 (sorting nexin 2)
- TIMM50 (translocase of inner mitochondrial membrane 50)
- IL12A (interleukin 12A)
- FGF20 (fibroblast growth factor 20)
- IL1R1 (interleukin 1 receptor type 1)
- TLR9 (toll like receptor 9)
- FGF19 (fibroblast growth factor 19)
- VEGFB (vascular endothelial growth factor B)
- FRS2 (fibroblast growth factor receptor substrate 2)
- IL10 (interleukin 10)
- IL11 (interleukin 11)
- ESM1 (endothelial cell specific molecule 1)
- FGF6 (fibroblast growth factor 6)
- PDGFD (platelet derived growth factor D)
- FGF1 (fibroblast growth factor 1)
- IL1RN (interleukin 1 receptor antagonist)
- ERAP1 (endoplasmic reticulum aminopeptidase 1)
- PDGFRB (platelet derived growth factor receptor beta)
- FGF21 (fibroblast growth factor 21)
- IL3 (interleukin 3)
- EFEMP1 (EGF-like fibulin extracellular matrix protein 1)
- FGF5 (fibroblast growth factor 5)
- IL2 (interleukin 2)
- SDCBP (syndecan binding protein)
- TNK2 (tyrosine kinase non receptor 2)
- FGF16 (fibroblast growth factor 16)
- FGF10 (fibroblast growth factor 10)
- CSF2 (colony stimulating factor 2)
- ITGA5 (integrin subunit alpha 5)
- FGF3 (fibroblast growth factor 3)
- FGF14 (fibroblast growth factor 14)
- IL36B (interleukin 36 beta)
- IL6 (interleukin 6)
- FRS3 (fibroblast growth factor receptor substrate 3)
- FER (FER tyrosine kinase)
- IL5 (interleukin 5)
- HBEGF (heparin binding EGF like growth factor)
- PDGFA (platelet derived growth factor subunit A)
- VEGFD (vascular endothelial growth factor D)
- KL (klotho)
- TLR5 (toll like receptor 5)
- IL37 (interleukin 37)
- LINGO1 (leucine rich repeat and Ig domain containing 1)
- EPGN (epithelial mitogen)
- NCSTN (nicastrin)
- IL4 (interleukin 4)
- FGF9 (fibroblast growth factor 9)
- SNX4 (sorting nexin 4)
- TSLP (thymic stromal lymphopoietin)
- GRAP (GRB2 related adaptor protein)
- AREG (amphiregulin)
- PLSCR1 (phospholipid scramblase 1)
- FGF4 (fibroblast growth factor 4)
- FGF2 (fibroblast growth factor 2)
- ERN1 (endoplasmic reticulum to nucleus signaling 1)
- IL36A (interleukin 36 alpha)
- IL21 (interleukin 21)
- IL12B (interleukin 12B)
- NHERF1 (NHERF family PDZ scaffold protein 1)
- PTPRJ (protein tyrosine phosphatase receptor type J)
- IL1B (interleukin 1 beta)
- PGF (placental growth factor)
- JAK2 (Janus kinase 2)
- CNOT9 (CCR4-NOT transcription complex subunit 9)
- PDGFRA (platelet derived growth factor receptor alpha)
- TGFA (transforming growth factor alpha)
